# negative regulation of cardiac muscle cell apoptotic process

Organism: Mus musculus
Source: miEAA, miRPathDB GO Biological process mature

microRNAs (3):
mmu-miR-1a-3p mmu-miR-206-3p mmu-miR-222-3p
